Neurodevelopmental Disorder with Hypotonia and Cerebellar Atrophy, with or without Seizures
Rattus norvegicus, Rat Genome Database disease ontology annotations

Identifier: DOID:9001146
Synonyms: glycosylphosphatidylinositol biosynthesis defect 22; GPIBD22; NEDHCAS
Parent terms: is a cerebellar disease; is a Neurodevelopmental Disorders; is a Muscle Hypotonia; is a Glycosylphosphatidylinositol Deficiency
Evidence codes: ISO sequence orthology

Genes annotated directly (1):
- Pigk (phosphatidylinositol glycan anchor biosynthesis, class K): ISO from OMIM; ISO from ClinVar PMID:25741868
